# DAIDZEIN

Organism: Homo sapiens
Source: DGIdb

Targets (23):
- ATAD5 (ATPase family AAA domain containing 5): DTC
- CYP1A2 (cytochrome P450 family 1 subfamily A member 2): DTC
- CYP2C19 (cytochrome P450 family 2 subfamily C member 19): DTC
- CYP2C9 (cytochrome P450 family 2 subfamily C member 9): DTC
- CYP2D6 (cytochrome P450 family 2 subfamily D member 6 (gene/pseudogene)): DTC
- ESR1 (estrogen receptor 1): DTC
- ESRRA (estrogen related receptor alpha): agonist; GuideToPharmacology
- ESRRB (estrogen related receptor beta): agonist; GuideToPharmacology
- ESRRG (estrogen related receptor gamma): agonist; GuideToPharmacology
- FOS (Fos proto-oncogene, AP-1 transcription factor subunit): NCI
- HSD17B10 (hydroxysteroid 17-beta dehydrogenase 10): DTC
- IBSP (integrin binding sialoprotein): NCI
- LIF (LIF interleukin 6 family cytokine): NCI
- NFE2L2 (NFE2 like bZIP transcription factor 2): DTC
- NPC1 (NPC intracellular cholesterol transporter 1): DTC
- PIK3CG (phosphatidylinositol-4,5-bisphosphate 3-kinase catalytic subunit gamma): NCI
- RAB9A (RAB9A, member RAS oncogene family): DTC
- RACGAP1 (Rac GTPase activating protein 1): DTC
- SMN1 (survival of motor neuron 1, telomeric): DTC
- SMN2 (survival of motor neuron 2, centromeric): DTC
- TP53 (tumor protein p53): DTC
- TRPC5 (transient receptor potential cation channel subfamily C member 5): activator; GuideToPharmacology
- UGT1A1 (UDP glucuronosyltransferase family 1 member A1): DTC
